Organism: Homo sapiens
Source: miEAA, GO Annotations indirect mature

microRNAs (299):
hsa-let-7c-3p, hsa-miR-1-3p, hsa-miR-106a-5p, hsa-miR-106b-5p, hsa-miR-10a-5p, hsa-miR-10b-5p, hsa-miR-1178-5p, hsa-miR-1182, hsa-miR-1184, hsa-miR-1205, hsa-miR-122-5p, hsa-miR-124-3p, hsa-miR-1249-5p, hsa-miR-1250-3p, hsa-miR-1251-3p, hsa-miR-1253, hsa-miR-1255a, hsa-miR-1255b-5p, hsa-miR-1277-5p, hsa-miR-128-3p, hsa-miR-129-5p, hsa-miR-1299, hsa-miR-1303, hsa-miR-1304-3p, hsa-miR-1307-3p,
hsa-miR-130a-3p, hsa-miR-130b-3p, hsa-miR-1324, hsa-miR-1468-3p, hsa-miR-146a-5p, hsa-miR-149-3p, hsa-miR-149-5p, hsa-miR-153-5p, hsa-miR-154-3p, hsa-miR-154-5p, hsa-miR-155-3p, hsa-miR-155-5p, hsa-miR-15b-5p, hsa-miR-16-5p, hsa-miR-17-3p, hsa-miR-17-5p, hsa-miR-1827, hsa-miR-183-3p, hsa-miR-186-5p, hsa-miR-190a-3p, hsa-miR-1910-3p, hsa-miR-192-3p, hsa-miR-192-5p, hsa-miR-193a-5p, hsa-miR-193b-5p,
hsa-miR-198, hsa-miR-19a-3p, hsa-miR-19b-3p, hsa-miR-200b-3p, hsa-miR-200c-3p, hsa-miR-206, hsa-miR-20a-5p, hsa-miR-20b-5p, hsa-miR-21-5p, hsa-miR-210-5p, hsa-miR-212-5p, hsa-miR-215-5p, hsa-miR-216b-5p, hsa-miR-218-5p, hsa-miR-24-3p, hsa-miR-2467-3p, hsa-miR-2467-5p, hsa-miR-25-3p, hsa-miR-26a-5p, hsa-miR-26b-5p, hsa-miR-27b-5p, hsa-miR-296-5p, hsa-miR-298, hsa-miR-301a-3p, hsa-miR-301b-3p,
hsa-miR-302c-5p, hsa-miR-3064-5p, hsa-miR-30a-5p, hsa-miR-3125, hsa-miR-3126-3p, hsa-miR-3127-3p, hsa-miR-3135b, hsa-miR-3153, hsa-miR-3158-5p, hsa-miR-3179, hsa-miR-3184-5p, hsa-miR-3185, hsa-miR-3187-3p, hsa-miR-3191-5p, hsa-miR-3202, hsa-miR-326, hsa-miR-330-5p, hsa-miR-335-5p, hsa-miR-337-5p, hsa-miR-33a-3p, hsa-miR-34a-5p, hsa-miR-3612, hsa-miR-3613-3p, hsa-miR-3620-3p, hsa-miR-3652,
hsa-miR-3658, hsa-miR-3660, hsa-miR-3662, hsa-miR-3666, hsa-miR-3679-3p, hsa-miR-3680-3p, hsa-miR-374a-3p, hsa-miR-374a-5p, hsa-miR-374c-5p, hsa-miR-377-5p, hsa-miR-379-3p, hsa-miR-380-3p, hsa-miR-382-3p, hsa-miR-3916, hsa-miR-3919, hsa-miR-3924, hsa-miR-3929, hsa-miR-411-3p, hsa-miR-423-3p, hsa-miR-423-5p, hsa-miR-4251, hsa-miR-4257, hsa-miR-4283, hsa-miR-4284, hsa-miR-429,
hsa-miR-4295, hsa-miR-4307, hsa-miR-431-5p, hsa-miR-4423-5p, hsa-miR-4427, hsa-miR-4430, hsa-miR-4434, hsa-miR-4435, hsa-miR-4446-5p, hsa-miR-4452, hsa-miR-4468, hsa-miR-4478, hsa-miR-4485-3p, hsa-miR-4495, hsa-miR-450b-5p, hsa-miR-4514, hsa-miR-4516, hsa-miR-452-3p, hsa-miR-4526, hsa-miR-4531, hsa-miR-4534, hsa-miR-4537, hsa-miR-454-3p, hsa-miR-455-3p, hsa-miR-4635,
hsa-miR-4659a-3p, hsa-miR-4659b-3p, hsa-miR-4662a-5p, hsa-miR-4667-3p, hsa-miR-4670-3p, hsa-miR-4676-5p, hsa-miR-4680-3p, hsa-miR-4684-5p, hsa-miR-4692, hsa-miR-4695-5p, hsa-miR-4700-3p, hsa-miR-4710, hsa-miR-4716-5p, hsa-miR-4728-5p, hsa-miR-4736, hsa-miR-4738-3p, hsa-miR-4747-5p, hsa-miR-4755-3p, hsa-miR-4756-3p, hsa-miR-4762-3p, hsa-miR-4762-5p, hsa-miR-4772-3p, hsa-miR-4778-3p, hsa-miR-4786-5p, hsa-miR-4790-5p,
hsa-miR-4794, hsa-miR-483-5p, hsa-miR-487b-3p, hsa-miR-495-5p, hsa-miR-5011-5p, hsa-miR-504-3p, hsa-miR-507, hsa-miR-5093, hsa-miR-516a-3p, hsa-miR-516b-5p, hsa-miR-5186, hsa-miR-5187-3p, hsa-miR-5189-3p, hsa-miR-518c-5p, hsa-miR-5196-5p, hsa-miR-519a-3p, hsa-miR-519b-3p, hsa-miR-519c-3p, hsa-miR-519d-3p, hsa-miR-526b-3p, hsa-miR-526b-5p, hsa-miR-541-3p, hsa-miR-548aj-5p, hsa-miR-548aw, hsa-miR-548f-5p,
hsa-miR-548g-5p, hsa-miR-548n, hsa-miR-548s, hsa-miR-548x-5p, hsa-miR-551b-5p, hsa-miR-552-5p, hsa-miR-557, hsa-miR-5584-5p, hsa-miR-5693, hsa-miR-5703, hsa-miR-575, hsa-miR-578, hsa-miR-583, hsa-miR-588, hsa-miR-590-5p, hsa-miR-600, hsa-miR-603, hsa-miR-6083, hsa-miR-6086, hsa-miR-6128, hsa-miR-613, hsa-miR-6134, hsa-miR-615-3p, hsa-miR-615-5p, hsa-miR-624-3p,
hsa-miR-627-3p, hsa-miR-628-5p, hsa-miR-6499-3p, hsa-miR-650, hsa-miR-6501-5p, hsa-miR-6504-5p, hsa-miR-6511a-5p, hsa-miR-6511b-5p, hsa-miR-6516-5p, hsa-miR-653-5p, hsa-miR-654-5p, hsa-miR-655-3p, hsa-miR-660-5p, hsa-miR-664a-5p, hsa-miR-665, hsa-miR-6733-5p, hsa-miR-6739-5p, hsa-miR-6741-3p, hsa-miR-6756-3p, hsa-miR-6757-5p, hsa-miR-6758-5p, hsa-miR-6759-3p, hsa-miR-6764-3p, hsa-miR-6769a-5p, hsa-miR-6769b-5p,
hsa-miR-6770-5p, hsa-miR-6780a-3p, hsa-miR-6783-5p, hsa-miR-6785-5p, hsa-miR-6793-3p, hsa-miR-6797-5p, hsa-miR-6801-3p, hsa-miR-6802-3p, hsa-miR-6805-5p, hsa-miR-6808-5p, hsa-miR-6810-3p, hsa-miR-6811-5p, hsa-miR-6824-3p, hsa-miR-6825-5p, hsa-miR-6826-3p, hsa-miR-6832-5p, hsa-miR-6840-3p, hsa-miR-6846-5p, hsa-miR-6847-5p, hsa-miR-6848-5p, hsa-miR-6856-5p, hsa-miR-6858-3p, hsa-miR-6859-5p, hsa-miR-6865-3p, hsa-miR-6875-3p,
hsa-miR-6881-3p, hsa-miR-6883-5p, hsa-miR-6890-3p, hsa-miR-6890-5p, hsa-miR-6893-5p, hsa-miR-7-5p, hsa-miR-7106-3p, hsa-miR-7111-3p, hsa-miR-7151-3p, hsa-miR-744-3p, hsa-miR-7704, hsa-miR-7854-3p, hsa-miR-7855-5p, hsa-miR-8082, hsa-miR-8084, hsa-miR-8485, hsa-miR-875-3p, hsa-miR-877-3p, hsa-miR-891a-3p, hsa-miR-892c-5p, hsa-miR-92a-2-5p, hsa-miR-92a-3p, hsa-miR-93-5p, hsa-miR-940

microRNA set: positive regulation of type I interferon-mediated signaling pathway (GO:0060340)
